Organism: Homo sapiens
Source: miEAA, miRTarBase mature

microRNAs (2):
hsa-miR-192-5p, hsa-miR-335-5p

microRNA set: ZFYVE28
